Set: 15980968-Table2a
Species: Homo sapiens
Database: Harmonizome dataset GeneSigDB Published Gene Signatures
Study: PMID:15980968
Link: http://genesigdb.org/genesigdb/signaturedetail.jsp?signatureId=15980968-Table2a
Set type: PubMedID
Association: gene-PubMedID associations by PubMedID of publication reporting gene signature
Measurement: association by data aggregation

Genes (19):
- RCN1 (reticulocalbin 1)
- GOLGA2 (golgin A2)
- GNRHR (gonadotropin releasing hormone receptor)
- FNTA (farnesyltransferase, CAAX box, subunit alpha)
- SNRPB2 (small nuclear ribonucleoprotein polypeptide B2)
- GDI1 (GDP dissociation inhibitor 1)
- ACTN1 (actinin alpha 1)
- SNAPC3 (small nuclear RNA activating complex polypeptide 3)
- SMPD2 (sphingomyelin phosphodiesterase 2)
- INPPL1 (inositol polyphosphate phosphatase like 1)
- AVPR1A (arginine vasopressin receptor 1A)
- ECM2 (extracellular matrix protein 2)
- GTF2F1 (general transcription factor IIF subunit 1)
- EIF2B1 (eukaryotic translation initiation factor 2B subunit alpha)
- SNAPC1 (small nuclear RNA activating complex polypeptide 1)
- SMARCD1 (SWI/SNF related BAF chromatin remodeling complex subunit D1)
- EEF1G (eukaryotic translation elongation factor 1 gamma)
- TLE3 (TLE family member 3, transcriptional corepressor)
- CD80 (CD80 molecule)
